Organism: Mus musculus
Source: miEAA, KEGG mature

microRNAs (64):
mmu-let-7b-5p mmu-miR-105 mmu-miR-10a-5p mmu-miR-10b-5p mmu-miR-1195 mmu-miR-1199-5p mmu-miR-122-5p mmu-miR-127-3p mmu-miR-129-5p mmu-miR-138-5p mmu-miR-149-5p mmu-miR-150-5p mmu-miR-155-5p mmu-miR-181a-5p mmu-miR-1892 mmu-miR-1958 mmu-miR-204-5p mmu-miR-211-5p mmu-miR-24-3p mmu-miR-26a-5p mmu-miR-291a-3p mmu-miR-294-3p mmu-miR-295-3p mmu-miR-298-5p mmu-miR-302a-3p
mmu-miR-302b-3p mmu-miR-302d-3p mmu-miR-3064-5p mmu-miR-3082-5p mmu-miR-3084-3p mmu-miR-3085-3p mmu-miR-3089-5p mmu-miR-30e-5p mmu-miR-3100-5p mmu-miR-3110-5p mmu-miR-324-3p mmu-miR-335-5p mmu-miR-338-3p mmu-miR-339-5p mmu-miR-340-5p mmu-miR-3471 mmu-miR-3473c mmu-miR-362-5p mmu-miR-363-5p mmu-miR-369-3p mmu-miR-374c-5p mmu-miR-380-3p mmu-miR-450b-3p mmu-miR-466d-5p mmu-miR-466i-5p
mmu-miR-466k mmu-miR-466l-5p mmu-miR-511-5p mmu-miR-5125 mmu-miR-5127 mmu-miR-706 mmu-miR-709 mmu-miR-712-5p mmu-miR-743a-3p mmu-miR-743b-3p mmu-miR-758-3p mmu-miR-759 mmu-miR-7b-5p mmu-miR-876-5p

microRNA set: Glyoxylate and dicarboxylate metabolism
